# protein localization to endosome

Organism: Macaca mulatta
Source: Gene Ontology annotations
Aspect: biological process
Evidence codes: IBA biological aspect of ancestor; IEA electronic annotation

A process in which a protein is transported to, or maintained in, a location within an endosome.

Genes annotated directly (2):
- ARF6 (ADP ribosylation factor 6): involved in, IEA; IBA
- LOC719082 (WASH complex subunit 2A): involved in, IBA

Genes annotated directly: involved in, IEA (4):
MICALL1, RAB35, CDC50A, TOLLIP

Identifier: GO:0036010
Synonyms: protein localisation in endosome; protein localization in endosome
Parent terms: is a protein localization to organelle
